Organism: Mus musculus
Source: MSigDB 2026.2.Mm, GO biological process

Members (9):
- Lama1 (laminin, alpha 1)
- Mesd (mesoderm development LRP chaperone)
- Agrn (agrin)
- Musk (muscle, skeletal, receptor tyrosine kinase)
- Dag1 (dystroglycan 1)
- Lrp4 (low density lipoprotein receptor-related protein 4)
- Lamc1 (laminin, gamma 1)
- Lamb1 (laminin B1)
- Ptn (pleiotrophin)

Set: GOBP_POSITIVE_REGULATION_OF_SKELETAL_MUSCLE_ACETYLCHOLINE_GATED_CHANNEL_CLUSTERING
positive regulation of skeletal muscle acetylcholine-gated channel clustering
Exact source: GO:1904395
